Structure: hindlimb digit 5 mesenchyme
Species: Mus musculus
Database: Alliance of Genome Resources curated wild-type expression
Identifier: EMAPA:17474
Parent terms: is a hindlimb digit mesenchyme; part of hindlimb digit 5
Child terms with annotated genes: hindlimb digit 5 metatarsus pre-cartilage condensation (2); hindlimb digit 5 phalanx pre-cartilage condensation (3); hindlimb digit 5 phalanx cartilage condensation (1)
Aspect: anatomical structure

Genes expressed here (44):
- Adam12 (ADAM metallopeptidase domain 12): (TS23, RNA in situ) PMID:21267068
- Adamts15 (ADAM metallopeptidase with thrombospondin type 1 motif 15): (TS23, RNA in situ) PMID:21267068
- Asb4 (ankyrin repeat and SOCS box-containing 4): (TS23, RNA in situ) PMID:21267068
- Atosa (atos homolog A): (TS23, RNA in situ) PMID:21267068
- Bnip3 (BCL2/adenovirus E1B interacting protein 3): (TS23, RNA in situ) PMID:21267068
- Cdh2 (cadherin 2): (TS23, RNA in situ) PMID:21267068
- Cngb1 (cyclic nucleotide gated channel beta 1): (TS23, RNA in situ) PMID:21267068
- Cnmd (chondromodulin): (TS23, RNA in situ) PMID:21267068
- Col8a1 (collagen, type VIII, alpha 1): (TS23, RNA in situ) PMID:21267068
- Col9a2 (collagen, type IX, alpha 2): (TS23, RNA in situ) PMID:21267068
- Col9a3 (collagen, type IX, alpha 3): (TS23, RNA in situ) PMID:21267068
- Dkk3 (dickkopf WNT signaling pathway inhibitor 3): (TS23, RNA in situ) PMID:21267068
- Eln (elastin): (TS23, RNA in situ) PMID:21267068
- Foxc1 (forkhead box C1): (TS23, RNA in situ) PMID:21267068
- Foxp4 (forkhead box P4): (TS23, RNA in situ) PMID:21267068
- Gpc1 (glypican 1): (TS23, RNA in situ) PMID:21267068
- Gpc4 (glypican 4): (TS23, RNA in situ) PMID:21267068
- Itga11 (integrin alpha 11): (TS23, RNA in situ) PMID:21267068
- Lurap1l (leucine rich adaptor protein 1-like): (TS23, RNA in situ) PMID:21267068
- Man1a (mannosidase 1, alpha): (TS23, RNA in situ) PMID:21267068
- Meox2 (mesenchyme homeobox 2): (TS23, RNA in situ) PMID:21267068
- Mmp8 (matrix metallopeptidase 8): (TS23, RNA in situ) PMID:21267068
- Mrps18c (mitochondrial ribosomal protein S18C): (TS23, RNA in situ) PMID:21267068
- Nedd9 (neural precursor cell expressed, developmentally down-regulated gene 9): (TS23, RNA in situ) PMID:21267068
- Ntm (neurotrimin): (TS23, RNA in situ) PMID:21267068
- Pabir2 (PABIR family member 2): (TS23, RNA in situ) PMID:21267068
- Paral1 (PPARG activating RBM14 associated lncRNA 1): (TS23, RNA in situ) PMID:21267068
- Pde8b (phosphodiesterase 8B): (TS23, RNA in situ) PMID:21267068
- Pdk1 (pyruvate dehydrogenase kinase, isoenzyme 1): (TS23, RNA in situ) PMID:21267068
- Podn (podocan): (TS23, RNA in situ) PMID:21267068
- Ppargc1a (peroxisome proliferative activated receptor, gamma, coactivator 1 alpha): (TS23, RNA in situ) PMID:21267068
- Rab28 (RAB28, member RAS oncogene family): (TS23, RNA in situ) PMID:21267068
- Rasl11b (RAS-like, family 11, member B): (TS23, RNA in situ) PMID:21267068
- Sema3d (sema domain, immunoglobulin domain (Ig), short basic domain, secreted, (semaphorin) 3D): (TS23, RNA in situ) PMID:21267068
- Sema6a (sema domain, transmembrane domain (TM), and cytoplasmic domain, (semaphorin) 6A): (TS23, RNA in situ) PMID:21267068
- Sned1 (sushi, nidogen and EGF-like domains 1): (TS23, RNA in situ) PMID:21267068
- Sox9 (SRY (sex determining region Y)-box 9): (TS23, RNA in situ) PMID:21267068; (TS20, RNA in situ) PMID:24726282
- Spats2l (spermatogenesis associated, serine-rich 2-like): (TS23, RNA in situ) PMID:21267068
- Tcp11l2 (t-complex 11 (mouse) like 2): (TS23, RNA in situ) PMID:21267068
- Thsd7a (thrombospondin, type I, domain containing 7A): (TS23, RNA in situ) PMID:21267068
- Tnc (tenascin C): (TS23, RNA in situ) PMID:21267068
- Tns2 (tensin 2): (TS23, RNA in situ) PMID:21267068
- Trps1 (transcriptional repressor GATA binding 1): (TS23, RNA in situ) PMID:21267068
- Utrn (utrophin): (TS23, RNA in situ) PMID:21267068

Further genes annotated to more specific terms (3):
Mir140 Rara Gli1
